endopeptidase activator activity
Dictyostelium discoideum, Gene Ontology annotations

Binds to and increases the activity of an endopeptidase.

Identifier: GO:0061133
Parent terms: is a peptidase activator activity; is a endopeptidase regulator activity
Aspect: molecular function
Evidence codes: IBA biological aspect of ancestor; ISS sequence or structural similarity

Genes annotated directly (3):
- psmE3 (proteasome activator 28 subunit): enables, IBA
- adrm1-1 (adhesion regulating molecule family protein): enables, ISS
- adrm1-2 (adhesion regulating molecule family protein): enables, ISS
